microRNA set: ovulation (GO:0030728)
Species: Homo sapiens
Database: miEAA, GO Annotations indirect mature

microRNAs (93):
- hsa-miR-6867-3p
- hsa-miR-21-5p
- hsa-miR-5002-3p
- hsa-miR-4433b-3p
- hsa-miR-4642
- hsa-miR-301b-3p
- hsa-miR-759
- hsa-miR-6715b-3p
- hsa-miR-4715-5p
- hsa-miR-135a-3p
- hsa-miR-571
- hsa-miR-4471
- hsa-miR-3977
- hsa-miR-6750-5p
- hsa-miR-93-5p
- hsa-miR-4742-3p
- hsa-miR-526b-3p
- hsa-miR-519a-3p
- hsa-miR-576-5p
- hsa-miR-454-3p
- hsa-miR-20a-5p
- hsa-miR-302c-5p
- hsa-miR-769-5p
- hsa-miR-4735-5p
- hsa-miR-3663-3p
- hsa-miR-4524a-5p
- hsa-miR-519d-3p
- hsa-miR-6844
- hsa-miR-219a-1-3p
- hsa-miR-6822-5p
- hsa-miR-532-3p
- hsa-miR-4524b-5p
- hsa-miR-9500
- hsa-miR-17-5p
- hsa-miR-548az-5p
- hsa-miR-486-5p
- hsa-miR-186-3p
- hsa-miR-656-3p
- hsa-miR-20b-5p
- hsa-miR-24-3p
- hsa-miR-19a-3p
- hsa-miR-548x-5p
- hsa-miR-548aj-5p
- hsa-miR-374b-3p
- hsa-miR-124-3p
- hsa-miR-323a-3p
- hsa-miR-4289
- hsa-miR-4275
- hsa-miR-29c-3p
- hsa-miR-298
- hsa-miR-29a-3p
- hsa-miR-103a-2-5p
- hsa-miR-181a-5p
- hsa-miR-130a-3p
- hsa-miR-29b-3p
- hsa-miR-335-5p
- hsa-miR-3666
- hsa-miR-587
- hsa-miR-4437
- hsa-miR-548f-5p
- hsa-miR-519b-3p
- hsa-miR-4295
- hsa-miR-4713-5p
- hsa-miR-4674
- hsa-miR-5584-5p
- hsa-miR-548aw
- hsa-miR-106b-5p
- hsa-miR-8065
- hsa-miR-19b-3p
- hsa-miR-302f
- hsa-miR-664a-3p
- hsa-miR-519c-3p
- hsa-miR-3923
- hsa-miR-3143
- hsa-miR-4528
- hsa-miR-130b-3p
- hsa-miR-629-3p
- hsa-miR-1236-5p
- hsa-miR-6501-3p
- hsa-miR-548t-5p
- hsa-miR-624-5p
- hsa-miR-301a-3p
- hsa-miR-1468-3p
- hsa-miR-8059
- hsa-miR-4786-5p
- hsa-miR-21-3p
- hsa-miR-2116-3p
- hsa-miR-6885-3p
- hsa-miR-6504-3p
- hsa-miR-4797-5p
- hsa-miR-106a-5p
- hsa-miR-150-5p
- hsa-miR-548g-5p
